Transcription factor: Hey2 (hairy/enhancer-of-split related with YRPW motif 2) (part 2 of 2)
Species: Mus musculus
Database: UniBind robust binding sites
Method: ChIP-seq peaks with a well-placed motif match, within 1000 bases of a transcription start site; from most of the collection's experiments

Genes with a site, most supported first, continued:
ENSMUSG00000085755, Arpc5l, Golga1, Zeb2, Zeb2os, Orc4, Mbd5, Lypd6b, Lypd6, Arl5a, A430018G15Rik, Fmnl2, Arl6ip6, Prpf40a, Rprm, Kcnj3, Pkp4, Baz2b, ENSMUSG00000086603, Marchf7, Gm13580, Rbms1, Tank, Psmd14, Cobll1,
ENSMUSG00000086881, Stk39, Lrp2, Fastkd1, Phospho2, Cfap210, Klhl23, Ssb, Mettl5, ENSMUSG00000085735, Gad1, Gad1os, Dcaf17, Mettl8, Cybrd1, Dync1i2, Metap1d, Pdk1, Cdca7, Gpr155, ENSMUSG00000087176, Chn1, Lnpk, ENSMUSG00000087205, Hoxd8,
Mtx2, Hnrnpa3, Gm24574, Plekha3, Gm13661, Neurod1, Nup35, Btbd18, Zdhhc5, Fnbp4, Kbtbd4, Ndufs3, Madd, Ddb2, Ambra1, Phf21a, Mapk8ip1, D930015M05Rik, Cry2, Chst1, Prdm11, Alkbh3, Hsd17b12, Ttc17, 2810002D19Rik,
Lrrc4c, Prr5l, Apip, Pdhx, Caprin1, Lmo2, Cd59a, Tcp11l1, Eif3m, Wt1, Wt1os, ENSMUSG00000098459, Them7, Pax6, Bdnf, Nop10, Gjd2, Gjd2os, Meis2, G630016G05Rik, ENSMUSG00000086328, Fam98b, Rasgrp1, Fsip1, Eif2ak4,
Disp2, Knstrn, Bahd1, Knl1, Gchfr, Spint1, Nusap1, Oip5, Itpka, Rpap1, Mga, Ehd4, Haus2, Lrrc57, Cdan1, Mapda, Lcmt2, Tubgcp4, Zscan29, Map1a, Gm14978, Ppip5k1, Pdia3, Catsper2, Serf2,
Golm2, Gm14019, Eif3j1, ENSMUSG00000104603, B2m, Spata5l1, Coxfa4l3, Sema6d, Dut, Cep152, Shc4, Eid1, Gabpb1, ENSMUSG00000098024, Trpm7, Blvra, Snrnp200, 1810024B03Rik, Ciao1, Tmem127, Stard7, ENSMUSG00000103957, Dusp2, Prom2, Mtln,
Bcl2l11, Zc3h8, Ttl, ENSMUSG00000087151, Slc20a1, Gm56350, Nop56, Ebf4, Cpxm1, Ubox5, Fastkd5, Ddrgk1, Itpa, Atrn, ENSMUSG00000085566, Hspa12b, Cenpb, Rnf24, Tmem230, Pcna, ENSMUSG00000087377, Cds2, Prokr2, Gm38455, Mcm8,
Trmt6, Crls1, Gm14104, Fermt1, Tmx4, Pak5, Snap25, Macrod2, Flrt3, Kif16bos, Bfsp1, Rrbp1, Snx5, Mgme1, Ralgapa2, Nkx2-4, Pax1, Vsx1, Abhd12, Gins1, Fkbp1a, ENSMUSG00000087433, Srxn1, Csnk2a1, Rbck1,
Sox12, 6820408C15Rik, Zcchc3, Tm9sf4, Asxl1, 2500004C02Rik, Commd7, Dnmt3b, ENSMUSG00000079000, Snta1, Cbfa2t2, 1700003F12Rik, Zfp341, ENSMUSG00000097602, Chmp4b, Eif2s2, Ahcy, ENSMUSG00000109877, Acss2, Trpc4ap, Edem2, Mmp24os1, Eif6, Gm16098, Cep250,
Cpne1, Rbm12, Gm28036, Nfs1, Romo1, Rbm39, Phf20, Cnbd2, Scand1, Epb41l1, Dlgap4, Gm14169, Rab5if, 5430405H02Rik, Samhd1, Rpn2, Mroh8, Nnat, ENSMUSG00000077990, Tgm2, Snhg11, Sack1d, Emilin3, L3mbtl1, Ift52,
Fitm2, ENSMUSG00000053353, Pabpc1l, Dbndd2, Snx21, Pltp, Slc12a5, Eya2, Ncoa3, Gm11464, Sulf2, Arfgef2, Cse1l, Ddx27, Ptgis, B4galt5, Rnf114, Spata2, ENSMUSG00000085914, Gm20431, Peds1, Pard6b, Atp9a, Gm14261, Sall4,
Tshz2, Mims2, Tfap2c, Bmp7, Pmepa1, Pmepa1os, ENSMUSG00000086114, Stx16, Gnasas1, ENSMUSG00000098342, ENSMUSG00000098535, Gnas, Ctsz, Zfp831, Ppp1r3d, Fam217b, Lsm14b, Psma7, Ss18l1, Hrh3, Cables2, Rbbp8nl, Dido1, Bhlhe23, Nkain4,
Gm14341, Arfgap1, Dnajc5, Zfp512b, Samd10, Prpf6, Pcmtd2, Pex2, Mrps28, Tpd52, 4930539M17Rik, Ralyl, ENSMUSG00000102215, Mtfr1, Hltf, Tnik, Rpl22l1, ENSMUSG00000103827, Prkci, Cldn11, Zfp639, Gnb4, Fxr1, Gm43077, Dcun1d1,
ENSMUSG00000085655, Mccc1, Mccc1os, Acad9, Ccna2, Afg2a, Nudt6, Slc25a31, Plk4, Larp1b, D3Ertd751e, Sclt1, Noct, Elf2, 4930577N17Rik, Ndufc1, Naa15, Rab33b, Gm38160, Setd7, 5031434O11Rik, Gm38200, Maml3, Cog6, Exosc8,
Alg5, Smad9, Dclk1, Wwtr1, 1700007F19Rik, ENSMUSG00000104586, Siah2, 4930593A02Rik, Med12l, Gm43570, Slc33a1, Gm26850, Tiparp, 4931440P22Rik, Schip1, Trim59, Nmd3, Platr10, Etfdh, 4930579G24Rik, Npy2r, Rbm46, Lrat, Rbm46os, Plrg1,
Trim2, Fbxw7, Glt28d2, Gm37240, ENSMUSG00000106508, Rps3a1, Gm37933, Lrba, Etv3, Mettl25b, Isg20l2, Gpatch4, Naxe, Iqgap3, Mef2d, Rhbg, Cct3, Tsacc, ENSMUSG00000096792, Gm37584, Mex3a, Mir1905, Arhgef2, ENSMUSG00000093390, Ash1l,
Dap3, Fdps, Mtx1, Krtcap2, Trim46, Efna4, ENSMUSG00000097004, Adam15, Zbtb7b, Gm15417, Cks1b, Shc1, She, Ltap1, Ubap2l, Gm53012, Rab13, Rps27, Slc39a1, Slc27a3, Ints3, Gm16048, Npr1, Snx27, Pogz,
Pip5k1a, Vps72, Mir8099-1, Cers2, ENSMUSG00000093424, Setdb1, Gm37500, Gm4349, Hormad1, Adamtsl4, Tars2, Prpf3, Gm26594, Ciart, Anp32e, Plekho1, Bola1, H2ac21, H2ac20, Gm15444, ENSMUSG00000106431, H2bc21, H2ac19, Gm20632, ENSMUSG00000106587,
H2ac18, Gm20634, ENSMUSG00000105610, Gm42743, H3c13, Txnip, Nudt17, Bcl9, Chd1l, Gm43075, Pde4dip, Man1a2, Ttf2, Igsf3, Gm42938, Vangl1, ENSMUSG00000089916, Csde1, Bcas2, Syt6, Dclre1b, Ap4b1, Gm43064, Slc16a1, Mov10,
Inka2, Dram2, Cept1, Lrif1, Kcnc4, Amigo1, Atxn7l2, Sypl2, ENSMUSG00000105961, ENSMUSG00000083462, Sort1, Gm12523, Celsr2, Sars1, Gm23336, Cfap276, Elapor1, ENSMUSG00000088185, Gm43435, Taf13, Henmt1, ENSMUSG00000051638, Eeig2, Prmt6, ENSMUSG00000105509,
Rtca, Dbt, Slc72a1, Agl, Frrs1, Plppr4, Snx7, Gclm, ENSMUSG00000057359, Mir760, ENSMUSG00000105057, Bcar3, Gm43569, Fnbp1l, Pde5a, Larp7, Zgrf1, Tifa, Gar1, Pla2g12a, Ostc, Rpl34, Gm42997, Hadh, Aimp1,
Tbck, Ints12, Gstcd, Arhgef38, Ube2d3, 4930539J05Rik, Nfkb1, H2az1, ENSMUSG00000105676, Dnajb14, Lamtor3, Gm43689, Trmt10a, Mttp, Metap1, Eif4e, Mir1956, Tspan5, Rap1gds1, Stpg2, Unc5c, ENSMUSG00000089737, Pdlim5, Pkn2, 9530052C20Rik,
Gm43646, ENSMUSG00000085773, Znhit6, Bcl10, Syde2, Ttll7, Fubp1, Dnajb4, Nexn, Miga1, Usp33, Ak5, Lrriq3, Fpgt, Ankrd13c, Srsf11, Depdc1a, Wls, Tmem68, Tgs1, Lyn, Plag1, Chchd7, Fam110b, Sdcbp,
Nsmaf, ENSMUSG00000086052, Tox, Clvs1, Asph, ENSMUSG00000092724, ENSMUSG00000085558, Plekhf2, Ndufaf6, Ccne2, Tmem67, Rbm12b2, Rbm12b1, Cibar1, Gm11837, Necab1, Nbn, Ripk2, Parail, Cpne3, Wwp1, Ttpa, Nkain3, Faxc, Fbxl4,
ENSMUSG00000082876, Klhl32, Fut9, Gm11915, Rragd, Ube2j1, 4933421O10Rik, Srsf12, Cnr1, Rars2, Orc3, Slc35a1, Cfap206, Smim8, Mob3b, Tzmp1, Dnaja1, Mir207, Bag1, Chmp5, Nol6, Ube2r2, Kif24, Nudt2, Cntfr,
Arid3c, Atosb, ENSMUSG00000096974, Ccdc107, Rmrp, Arhgef39, Tln1, Creb3, Gba2, Rgp1, Hint2, Rnf38, Zbtb5, 1700055D18Rik, Tomm5, Frmpd1, Exosc3, Shb, Igfbpl1, Foxe1, ENSMUSG00000087383, Gabbr2, Anks6, Alg2, Sec61b,
Nr4a3, Tex10, Msantd3, Pgap4, Slc44a1, Fktn, Tal2, Zfp462, Actl7b, Gm26657, Elp1, Abitram, Epb41l4b, Txn1, Ecpas, Susd1, Inip, Slc46a2, Prpf4, Cdc26, Wdr31, Bspry, Hdhd3, Rgs3, Whrn,
Atp6v1g1, Trim32, Cdk5rap2, Tle1, C630043F03Rik, Rasef, ENSMUSG00000085034, Kdm4c, ENSMUSG00000085482, Ptprd, Mpdz, Ccdc171, Bnc2, Rraga, Dennd4c, Slc24a2, Mllt3, Gm12631, Elavl2, Fggy, Hook1, 9530080O11Rik, ENSMUSG00000085710, Nfia, L1td1,
Alg6, Itgb3bp, Raver2, 0610043K17Rik, Ak4, Lepr, 4921539E11Rik, Usp24, Pars2, Ssbp3, Cyb5rl, Mrpl37, Tmem59, Tceanc2, Lrrc42, Ift25, Lrp8, Lrp8os3, Magoh, Podn, Zyg11a, Zyg11b, Coa7, Gpx7, Cc2d1b,
Gm12743, Txndc12, Btf3l4, Kti12, Ttc39a, Bend5, Trabd2b, Gm12830, Tal1, Atpaf1, Dmbx1, Faah, Lurap1, Mast2, Ipp, Prdx1, Mutyh, Toe1, Hpdl, ENSMUSG00000086890, Eif2b3, ENSMUSG00000070834, Rps8, Gm26330, Snord55,
Rnf220, ENSMUSG00000087228, Atp6v0b, Hyi, Elovl1, Tmem125, Slc2a1, Svbp, Ccdc30, Foxj3, Hivep3, Cited4, Cap1, Mfsd2a, ENSMUSG00000086443, Macf1, Ndufs5, Mycbp, Rragc, Gm12905, Utp11, Fhl3, Mtf1, Yrdc, 1110065P20Rik,
1700125G02Rik, Rspo1, Gm32371, Meaf6, Gm12932, Lsm10, Stk40, Mnmip1, Thrap3, Ago1, Ago4, 5730409E04Rik, Sfpq, Gja4, Gjb3, Zfp362, Nhsl3, Rbbp4, Zbtb8os, Zbtb8a, Tssk3, Fam229a, Iqcc, Txlna, Khdrbs1,
Ptp4a2, Hcrtr1, Pum1, Mecr, Srsf4, Epb41, ENSMUSG00000084869, ENSMUSG00000070717, Taf12, Rab42, Snora16a, Snhg12, ENSMUSG00000105911, Snora73a, Snora73b, Snhg3, Phactr4, Xkr8, Ppp1r8, Gpr3, Cd164l2, Trnp1, Gpatch3, Gpn2, Pigv,
Arid1a, Rps6ka1, Zfp593, Pdik1l, Slc30a2, Pafah2, Stmn1, ENSMUSG00000092812, Aunip, Mtfr1l, Ldlrap1, Maco1, Tmem50a, Rsrp1, Srsf10, Pithd1, E2f2, Tcea3, Hnrnpr, ENSMUSG00000066178, Kdm1a, Wnt4, Rap1gap, Alpl, Eif4g3,
AB041806, Camk2n1, Capzb, ENSMUSG00000080708, Mrto4, Emc1, Sdhb, Crocc, Necap2, Spen, ENSMUSG00000048406, Dnajc16, Gm13059, Fhad1, Kazn, Gm22039, Prdm2, Smarca5-ps, Gm13231, Gm13238, Gm13168, ENSMUSG00000073716, Gm21411, ENSMUSG00000093919, Gm13140,
Gm13142, ENSMUSG00000082248, ENSMUSG00000081179, Plod1, 2510039O18Rik, Mthfr, Clcn6, Mad2l2, Draxin, Fbxo6, Mtor, Exosc10, Masp2, Casz1, Pik3cd, Tmem201, H6pd, Mir34a, Gm37795, Rere, Errfi1, 1700045H11Rik, Park7, Camta1, Klhl21,
Gm9768, Nol9, Tas1r1, Tnfrsf25, Espn, Hes2, Icmt, Chd5, Ajap1, A430005L14Rik, Tprg1l, Megf6, Arhgef16, Faap20, Cfap74, Gnb1, ENSMUSG00000082429, Slc35e2, Fndc10, Ssu72, Atad3a, Atad3aos, Aurkaip1, Acap3, Pusl1,
Ube2j2, 9430015G10Rik, Plekhn1, Noc2l, Cdk6, Fam133b, Gm43017, Pex1, Rbm48, Gatad1, Krit1, Ankib1, Cldn12, Gm15459, Rundc3b, Abcb1a, Abcb1b, Gm5106, Abcb4, Dmtf1, Cacna2d1, ENSMUSG00000096936, Gnai1, Magi2, 4921504A21Rik,
Rsbn1l, A630072M18Rik, Ptpn12, Fam185a, Ccdc146, Armc10, Fbxl13, Psmc2, Dnajc2, Reln, ENSMUSG00000105987, Pus7, Tomm7, Snhg26, Klhl7, Nup42, Slc4a2, Fastk, Agap3, ENSMUSG00000104190, Smarcd3, Wdr86, Prkag2, ENSMUSG00000090671, ENSMUSG00000105422,
Dpp6, Htr5a, Insig1, Gm26608, Cnpy1, Lmbr1, ENSMUSG00000097561, Ube3c, Dnajb6, ENSMUSG00000053121, Tyms, Garem2, 3110082J24Rik, Cenpa, Mapre3, ENSMUSG00000106229, Preb, Slc5a6, Atraid, Cad, Gm9924, Ucn, ENSMUSG00000101678, Gtf3c2, Eif2b4,
Snx17, Zfp513, Krtcap3, Ift172, Fndc4, Rbks, Babam2, Yes1, ENSMUSG00000107277, Prr14l, Ywhah, Slc5a1, Fgfr3, Letm1, Nelfa, Nicol1, Mxd4, Gm43458, Fam193a, Tnip2, Sh3bp2, Nop14, Grk4, Lrpap1, Htra3,
Ablim2, Tbc1d14, Bloc1s4, Gm43701, Man2b2, Crmp1, Evc, Nsg1, Zbtb49, Lyar, Drd5, Rab28, Cpeb2, Prom1, ENSMUSG00000072962, Qdpr, Lap3, Ncapg, 1600023N17Rik, Lcorl, ENSMUSG00000105459, Adgra3, Gm42460, Ccdc149, 8030423F21Rik,
Anapc4, Rbpj, Stim2, Pgcka1, Pgm2, Rfc1, Lias, Rpl9, Smim14, Gm43552, ENSMUSG00000107195, Apbb2, Slc30a9, Bend4, ENSMUSG00000097840, ENSMUSG00000106832, Atp8a1, Gm5108, Atp10d, Cwh43, Usp46, Scfd2, Fip1l1, Pdgfra, Gm42803,
Srd5a3, Aasdh, Ppat, Paics, Arl9, Hopx, ENSMUSG00000087541, Igfbp7, Epha5, Uba6, Grsf1, Mob1b, Dck, Adamts3, Gm9958, Ankrd17, Cdkl2, Scarb2, Ccdc158, Shroom3, 2010109A12Rik, Ccni, Cnot6l, Bmp2k, Gm9484,
Fgf5, ENSMUSG00000089809, Enoph1, Hnrnpdl, Tmem150c, Coq2, Nkx6-1, Gm43272, Wdfy3, ENSMUSG00000106492, Aff1, Klhl8, ENSMUSG00000097877, Pkd2, Lrrc8d, Zfp326, Gm43817, Btbd8, Glmn, Rpap2, Ube2d2b, Ccdc18, Tmed5, Tmem175, Gak,
Fgfrl1, Ankle2, ENSMUSG00000104970, Pole, Pxmp2, P2rx2, Galnt9, Ddx51, Noc4l, Ep400, Gm15559, Pus1, Ttc28, Gm42778, ENSMUSG00000099130, Pitpnb, ENSMUSG00000099219, Gm27680, Asphd2, Sez6l, Sart3, Iscu, Gm17122, Coro1c, Ssh1,
Alkbh2, Ung, Mmab, Mvk, Fam222a, Trpv4, Tchp, Git2, Ankrd13a, 4930515G01Rik, Sppl3, Cabp1, Dynll1, ENSMUSG00000086368, Srsf9, Triap1, Gatc, Cox6a1, ENSMUSG00000107288, Msi1, Gm43231, ENSMUSG00000094377, ENSMUSG00000096243, Rplp0, Rab35,
1110006O24Rik, Bicdl1, Prkab1, Srrm4, Gm42853, Taok3, Gm43637, Vsig10, ENSMUSG00000072688, Wsb2, Fbxw8, Hrk, Spring1, Rnft2, Gm43068, Oas3, Gm43069, Ptpn11, Hectd4, Naa25, Tmem116, Erp29, Aldh2, Gm42879, Acad12,
Acad10, Brap, Atxn2, Cux2, Ppp1cc, Pptc7, Fam216a, Gpn3, Arpc3, Anapc7, Ift81, Camkk2, Gm43684, Anapc5, Kdm2b, AI480526, Bcl7a, ENSMUSG00000087336, Vps33a, Vps37b, ENSMUSG00000106261, Mphosph9, Mtrfr, Cdk2ap1, Sbno1,
ENSMUSG00000099144, Rilpl2, Snrnp35, Rilpl1, Gm43034, Tmed2, Gtf2h3, Eif2b1, Atp6v0a2, Zfp664, Rflna, Ubc, Gm10382, Dhx37, Bri3bp, Glt1d1, Piwil1, ENSMUSG00000105483, ENSMUSG00000105271, Gm42871, Rimbp2, Stx2, Nipsnap2, Psph, Nupr2,
Vkorc1l1, Gusb, Crcp, Asl, Tpst1, Kctd7, Sbds, Tyw1, Caln1, Galnt17, Gtf2i, Eif4h, Stx1a, Bud23, Dnajc30, Mlxipl, Bcl7b, Fkbp6, Nsun5, Pom121, Mir7034, Tmem120a, Hspb1, Prkrip1, 4933404O12Rik,
Fis1, Trip6, Epo, Actl6b, Irs3, Nyap1, Ppp1r35, Mepce, Ap4m1, Mcm7, Cnpy4, Taf6, Trappc14, 6330418K02Rik, Gpc2, Stag3, Gm43720, Zfp157, A430033K04Rik, Sun1, Gpr146, Ints1, Elfn1, Snx8, Eif3b,
Lfng, Gm43703, Gna12, Sdk1, Foxk1, Radil, Tnrc18, Fscn1, Rnf216, ENSMUSG00000104836, Gm7291, Spdye4b, Rbak, Zdhhc4, ENSMUSG00000089889, Grid2ip, Fam220a, Smim10l3, ENSMUSG00000097287, Aimp2, ENSMUSG00000079109, Bhlha15, Tmem130, Smurf1, Pdap1,
Bud31, Atp5mf, Usp12, ENSMUSG00000104845, Rasl11a, Flt1, Mtus2, Gm15721, Slc7a1, 2210417A02Rik, Fry, ENSMUSG00000107262, Brca2, ENSMUSG00000097321, Casd1, Sgce, Peg10, Ppp1r9a, Dync1i1, Slc25a13, Glcci1, A430035B10Rik, Ica1, Phf14, Tes,
Gm15473, Capza2, St7, Gm42852, Kcnd2, Ing3, Ptprz1, Hilpda, Ccdc136, Tmem209, Ssmem1, Mest, Chchd3, Akr1b1, Cald1, Agbl3, Cnot4, Chrm2, 9330158H04Rik, Dgki, D630045J12Rik, Fmc1, Luc7l2, Clec2l, Slc37a3,
Dennd2a, Ndufb2, Gm16272, Mrps33, Agk, Dennd11, Ssbp1, Fam131b, Epha1, Gm6352, Cul1, ENSMUSG00000052241, Zfp786, Zfp398, Zfp282, Zfp467, Lrrc61, Repin1, Gm44965, Gimap9, Ccdc126, Pals2, Spmip4, Hnrnpa2b1, Cbx3,
Skap2, Gm44077, Hoxa1, Hotairm1, ENSMUSG00000098537, Hoxa2, Hoxaas2, Hibadh, Jazf1, Prr15, 9130019P16Rik, Plekha8, Ggct, Gars1, Crhr2, Nt5c3, Vmn1r4, Pyurf, Herc3, Gprin3, Ccser1, ENSMUSG00000097924, Grid2, ENSMUSG00000108242, Smarcad1,
Qrfprl, Gng12, ENSMUSG00000053442, Gadd45a, E230016M11Rik, Serbp1, Krcc1, Mir8112, Rnf103, Kdm3a, Immt, Gm44771, St3gal5, 0610030E20Rik, Gm45051, Tmem150a, Ggcx, Mat2a, Particl, ENSMUSG00000107440, Tacr1, Aup1, Htra2, Tlx2, Pcgf1,
Rtkn, 1700003E16Rik, Wdr54, Dctn1, Mthfd2, Gm43890, Bola3, Dguok, ENSMUSG00000099263, Vax2, Vax2os, ENSMUSG00000098848, Atp6v1b1, Sfxn5, Dusp11, 4930553P18Rik, Figla, Timcc, Snrpg, C87436, Pcbp1, 1600020E01Rik, Gmcl1, Gm44036, Aak1,
2610306M01Rik, Nfu1, Efcc1, Gm44210, Isy1, Rpn1, ENSMUSG00000108010, Gata2, Ruvbl1, Kbtbd12, Mgll, ENSMUSG00000097730, Podxl2, Chchd6, Slc41a3, Hdac11, Fbln2, Wnt7a, ENSMUSG00000108804, Tmem43, Chchd4, Rbsn, Prickle2, Slc25a26, Kbtbd8,
ENSMUSG00000085413, Suclg2, Uba3, Mitf, Foxp1, Gxylt2, Ppp4r2, Pdzrn3, Trnt1, Sumf1, Rad18, Srgap3, Gm44081, Setd5, Gt(ROSA)26Sor, Ttll3, Brk1, Vhl, Slc6a1, Atg7, ENSMUSG00000107411, Tsen2, Rpl32, Snora7a, Tmcc1,
Zfand4, Gm44103, Eif4a3l2, Rassf4, Zfp239, Hnrnpf, ENSMUSG00000042087, Gm43863, Ret, Zfp248, Ankrd26, Dcp1b, Erc1, Wnk1, Hdhd5, Cecr2, ENSMUSG00000093409, Atp6v1e1, Gm4651, Phc1, Necap1, Grcc10, Rnu7, Atn1, Gm45234,
P3h3, Cops7a, Nop2, Kcna6, Rad51ap1, Ferry3, Tigar, Ccnd2, Tspan11, Foxm1, Rhno1, Ybx3, Lrp6, Borcs5, ENSMUSG00000108196, Dusp16, Gpr19, 2810454H06Rik, Cdkn1b, Lockd, H4c16, Gm43969, H2aj, ENSMUSG00000105415, Ptpro,
Mgst1, Aebp2, Recql, Golt1b, Kras, Gm15706, Gm43909, Bhlhe41, Fgfr1op2, Ints13, Tm7sf3, Med21, Bmal2, Ppfibp1, Klhl42, Ergic2, 4732416N19Rik, ENSMUSG00000063171, Tmtc1, Ipo8, 2610017A05Rik, Sinhcaf, ENSMUSG00000085355, Dennd5b, Bicd1,
Myadm, Leng1, Gm15929, Leng8, D030047H15Rik, Dnaaf3, Tmem238, Shisa7, Zfp628, Zfp579, Epn1, Zfp444, Or2bd2, Zfp606, Zscan22, Rps5, Rnf225, Lig1, Zswim9, Nop53, ENSMUSG00000093249, Ehd2, Zfp541, Dhx34, Ccdc9,
Bbc3, Npas1, Strn4, Fkrp, Gng8, Ppp5c, Irf2bp1, Qpctl, Snrpd2, Ppm1n, Rtn2, ENSMUSG00000108854, Ercc2, Mir343, Klc3, Zfp296, Clasrp, Relb, Zfp94, Smg9, Xrcc1, Arhgef1, Pou2f2, Dedd2, ENSMUSG00000108523,
Erf, Cic, Pafah1b3, Megf8, Lipe, Cxcl17, ENSMUSG00000108503, Dmac2, Ltbp4, Sertad3, Akt2, Zfp607a, Zfp974, Zfp850, Fbl, ENSMUSG00000109015, Dyrk1b, Eid2, Eid2b, Lrfn1, Pak4, Samd4b, Sirt2, Nfkbib, Ryr1,
Rasgrp4, Fam98c, ENSMUSG00000099098, Kcnk6, Yif1b, Spint2, Ppp1r14a, Zfp790, Zfp383, Zfp568, Zfp14, Zfp82, Cox7a1, Tbcb, Polr2i, Syne4, Gm25259, Psenen, U2af1l4, Gm49396, Mir3569, Dmkn, ENSMUSG00000097750, Lsr, Fam187b,
Wtip, Kctd15, Chst8, Cebpa, Gm45091, Slc7a10, Tdrd12, Rgs9bp, Dpy19l3, Zfp507, E130304I02Rik, 1600014C10Rik, Josd2, Emc10, Garin5a, Pold1, Zfp473, Vrk3, Atf5, ENSMUSG00000074141, Nup62, Akt1s1, Tbc1d17, Mir707, ENSMUSG00000109111,
Cpt1c, Gm15545, Prmt1, Rpl13a, Pih1d1, Aldh16a1, Kcna7, Tulp2, Bcat2, ENSMUSG00000110357, Ca11, Dbp, Sphk2, Rpl18, Spaca4, Tmem143, Syngr4, Odad1, Gm45442, Nomo1, Kcnj11, Gm45311, Sergef, Gtf2h1, Hps5,
Ldha, Ptpn5, E2f8, Gm2788, Nav2, Nipa2, ENSMUSG00000087178, Gabrb3, Chrna7, Otud7a, 4930554H23Rik, Mphosph10, Mcee, Apba2, Nsmce3, Entrep2, Tjp1, Tm2d3, Pcsk6, Gm20684, Asb7, Lins1, Mef2a, 4833412C05Rik, Gm45715,
Mctp2, Chaserr, Sv2b, 1500012K07Rik, Klhl25, Arpin, Cib1, Gdpgp1, ENSMUSG00000082954, Prc1, Rccd1, Furin, Blm, Crtc3, Wdr73, Sec11a, Alpk3, Pde8a, Rps17, 2900076A07Rik, Whamm, Ramac, Btbd1, Hdgfl3, Bnc1,
ENSMUSG00000052779, Efl1, Saxo2, Tlnrd1, Mesd, Gm49493, Abhd17c, ENSMUSG00000097016, Rab38, Prss23, Hikeshi, Picalm, 2310010J17Rik, Rab30, ENSMUSG00000074024, Tenm4, Usp35, Kctd21, Aqp11, Capn5, ENSMUSG00000097749, Wnt11, Map6, Gm26705, Gdpd5,
Arrb1, Rnf169, Ppme1, C2cd3, Rab6a, Mrpl48, Relt, P2ry2, Atg16l2, Art5, Gm57190, Stim1, Fhip1b, Gm45885, Cavin3, Gm45667, Apbb1, Arfip2, ENSMUSG00000089847, Gm45799, Taf10, Mrpl17, Syt9, Ric3, Lmo1,
Dennd2b, Dennd5a, Ipo7, Adm, Ampd3, B430319F04Rik, Zbed5-ps, Galnt18, Usp47, Mical2, Parva, Bmal1, Spon1, Cyp2r1, Insc, Xylt1, Gm45153, Rps15a, Smg1, 4930583K01Rik, Coq7, Gde1, Knop1, Iqck, Gpr139,
Eef2k, Polr3e, Slc68a2, Cdr2, Mettl9, ENSMUSG00000053358, Hs3st2, ENSMUSG00000108351, Cog7, Gm44987, Ubfd1, Ears2, Rbbp6, ENSMUSG00000108452, Tnrc6a, Hs3st4, Gm27040, Xpo6, Sbk1, Sh2b1, Eif3c, Gm25579, Bola2, Slx1b, ENSMUSG00000108382,
Mapk3, Aldoa, Tmem219, Kctd13, Sez6l2, Asphd1, Pagr1a, Pagr1b, Dctpp1, Sephs2, Gm44729, Zfp764, Zfp688, Bcl7c, Mir762, Fbxl19, Orai3, Setd1a, Zfp668, Kat8, Prss36, Fus, Rgs10, Gm44674, Mcmbp,
Ate1, Tacc2, 2310057M21Rik, Pstk, Acadsb, Ikzf5, Abraxas2, Uros, Bccip, Dhx32, Fank1, Adam12, Ptpre, Ppp2r2d, Mapk1ip1, Nkx6-2, Mir202, ENSMUSG00000085354, Mir7686, Mtg1, Bet1l, Ric8a, B4galnt4, Gm22019, Mir210,
Phrf1, Slc25a22, Pidd1, Rplp2, Pnpla2, Tspan4, Polr2l, Prr33, Cd81, R74862, Kcnq1, Kcnq1ot1, Ppfia1, Ano1, Fgf4, LTO1, Bc1, Ccnd1, Arhgef18, Pex11g, Saxo5, Rps23rg1, Camsap3, Prr36, Map2k7,
Gm49320, Ccl25, Elavl1, Abhd13, Lig4, Col4a1, Col4a2, Naxd, Cars2, Ing1, Spaca7b, Arhgef7, Atp11a, Cul4a, Pcid2, Grtp1, ENSMUSG00000099338, Tfdp1, 1700029H14Rik, Rasa3, Upf3a, Fbxo25, Erich1, ENSMUSG00000074461, Dlgap2,
Cln8, Arhgef10, Csmd1, Mcph1, ENSMUSG00000083218, ENSMUSG00000098476, Atp7b, Alg11, Nek3, Ckap2, Vps36, Thsd1, Slc25a15, 1810012K16Rik, Smim19, Slc20a2, Vdac3, Ikbkb, Ap3m2, ENSMUSG00000054822, Kat6a, Ank1, Gm15816, Gpat4, ENSMUSG00000103925,
Sfrp1, Tacc1, Nsd3, Hgsnat, Pomk, Rnf170, Hook3, Gm45692, Thap1, Adgra2, Rab11fip1, Rnf122, Tti2, Snord13, Gsr, Gtf2e2, ENSMUSG00000049476, Rbpms, Leprotl1, Saraf, Ppp1r3b, Gm45469, Eri1, Mfhas1, Gm16793,
Lonrf1, Tusc3, Fgf20, Micu3, Mir7666, Vps37a, Cnot7, Mtmr7, Pcm1, Sorbs2, Slc25a4, Helt, Irf2, Stox2, Ing2, ENSMUSG00000074357, Dctd, Tenm3, Fbxo8, Cep44, Galnt7, ENSMUSG00000110289, BC030500, Galntl6, Clcn3,
ENSMUSG00000045746, Nek1, Ddx60, Gm45418, Spock3, Marchf1, Ints10, Atp6v1b2, Slc18a1, Zfp869, Zfp963, Atp13a1, Zfp866, Ndufa13, Tssk6, Yjefn3, Gatad2a, Tmem161a, Armc6, Sugp2, Homer3, ENSMUSG00000087408, Upf1, Klhl26, ENSMUSG00000110052,
Crlf1, Kxd1, Fkbp8, Gm3336, Pde4c, Rab3a, Kcnn1, ENSMUSG00000020887, ENSMUSG00000077563, Mir7067, Rpl18a, Map1s, Myo9b, Haus8, Babam1, Ankle1, Abhd8, Mrpl34, Ano8, Gtpbp3, Mvb12a, Pgls, Insl3, Fcho1, Or2z8,
Tpm4, Eps15l1, Gm45779, Calr3, 1700030K09Rik, Cherp, Slc35e1, ENSMUSG00000097000, Med26, Smim7, Tmem38a, Sin3b, Large1, Hmgxb4, Tom1, Gm45822, Rasd2, Arhgap10, ENSMUSG00000097882, Ednra, 1700092C02Rik, Slc10a7, Rbmxl1, Lsm6, Zfp827,
Anapc10, Abce1, Hhip, Smarca5, Gab1, ENSMUSG00000109587, Ucp1, Scoc, Ndufb7, Pkn1, Ddx39a, Mir1668, Adgre5, Adgrl1, 1700067K01Rik, Misp3, Mir1199, Palm3, Brme1, Cc2d1a, D8Ertd738e, Mri1, Cacna1a, ENSMUSG00000086067, Nfix,
Calr, ENSMUSG00000087685, Syce2, Rtbdn, Rnaseh2a, Prdx2, Thsd8, Hook2, Fbxw9, A230103J11Rik, Zfp791, Gpt2, Dnaja2, Neto2, Mir8109, Itfg1, Phkb, N4bp1, ENSMUSG00000098434, Adcy7, Nkd1, Cyld, Tox3, Rpgrip1l, Fto,
Gm45290, Crnde, Lpcat2, ENSMUSG00000109669, Nudt21, Ogfod1, Mt3, Nlrc5, ENSMUSG00000097194, Psme3ip1, Rspry1, Ciapin1, Coq9, Usb1, Zfp319, Gm45702, Setd6, Cnot1, 4930513N10Rik, Got2, Cdh8, A330008L17Rik, Cmtm4, Terb1, Ca7,
B3gnt9, Hsf4, Nol3, Matcap1, ENSMUSG00000110611, Zdhhc1, Atp6v0d1, ENSMUSG00000104168, Ripor1, Pard6a, Acd, Gfod2, Tsnaxip1, Ranbp10, Cenpt, Slc12a4, Dus2, Ddx28, Nfatc3, Pla2g15, Slc7a6, Smpd3, Zfp90, Cdh1, Tango6,
Utp4, Chtf8, Derpc, Sntb2, Pdf, Cog8, Nip7, Nfat5, Wwp2, Zfp821, Phlpp2, Gm17344, Calb2, Vac14, Mtss2, Il34, ENSMUSG00000085068, Fcsk, Exosc6, Glg1, Mlkl, Znrf1, Zfp1, Bcar1, Cfdp1,
Tmem231, Adat1, Kars1, Terf2ip, Nudt7, Wwox, Cdyl2, Cmc2, Cenpn, Hsd17b2, Mphosph6, ENSMUSG00000074065, Mlycd, Mbtps1, Dnaaf1, Hsdl1, Taf1c, Usp10, ENSMUSG00000092329, Crispld2, 6430548M08Rik, ENSMUSG00000097702, Clmb, Klhdc4, ENSMUSG00000077421,
Slc7a5, ENSMUSG00000074052, Banp, Gm27011, Mvd, Piezo1, Cdt1, Cbfa2t3, Cdk10, Tcf25, Dbndd1, Ccsap, Nup133, Gm45890, Abcb10, Taf5l, ENSMUSG00000089745, Pgbd5, Arv1, Ttc13, Trim67, Fsaf1, Gnpat, Sprtn, Exoc8,
Egln1, Map10, Map3k21, Kcnk1, Irf2bp2, Gm26397, Tomm20, Nrp1, Mir1903, Gm11168, Gm10719, Gucy1a2, Gria4, Tmem123, Mir5618, Cfap300, Cntn5, ENSMUSG00000109590, Sesn3, Bkgd, Taf1d, Zfp560, ENSMUSG00000110910, Zfp266, Olfm2,
Gm24067, Gm23008, Dnmt1, S1pr2, Mir1900, Gm47079, Gm26592, Fdx2, Gm49373, Tyk2, Keap1, Slc44a2, Gm39302, Mir199a-1, Yipf2, Timm29, Smarca4, Ldlr, ENSMUSG00000097155, Zfp653, Gm16845, Gm49318, Ecsit, Zfp810, Bbs9,
Eepd1, Jam3, Adamts8, Zbtb44, ENSMUSG00000111673, Aplp2, Tmem45b, Kcnj5, St3gal4, 4930581F22Rik, ENSMUSG00000110774, Srpra, Foxred1, Rpusd4, Sir2l1, Ddx25, Slc37a2, Gm48081, Robo3, Msantd2, Gramd1b, Tbcel, ENSMUSG00000093745, Grik4, Arhgef12,
Pou2f3, Oaf, Usp2, Nlrx1, Hinfp, C2cd2l, H2ax, ENSMUSG00000105072, Gm48853, Hmbs, Vps11, Hyou1, ENSMUSG00000111088, Rps25, Trappc4, Foxr1, Gm30671, Tmem25, Gm48702, Scn2b, Dscaml1, 4833428L15Rik, Cep164, Sidt2, A830035O19Rik,
Apoa5, Gm5617, Rbm7, Zw10, ENSMUSG00000105991, Gm11149, Pts, Gm47077, Tex12, Pih1d2, Nkapd1, Fdxacb1, Cfap68, Alg9, Exph5, Cul5, Gm16124, Slc35f2, Elmod1, Dmxl2, Skic8, Crabp1, Chrna5, Nrg4, Tmem266,
Scaper, Gm7435, Snupn, Sin3a, Scamp5, Fam219b, ENSMUSG00000097445, Cplx3, Csk, Cyp1a1, Clk3, Adpgk, Parp6, Pkm, Uaca, Rplp1, Glce, Mir5133, ENSMUSG00000084540, Coro2b, Itga11, Pias1, Aagab, Iqch, Smad3,
Smad6, Rpl4, Zwilch, Map2k1, Dis3l, Megf11, Rab11a, Hacd3, Dpp8, Igdcc4, Parp16, Kbtbd13, Rasl12, Mtfmt, Plekho2, Pif1, Zfp609, Ppib, Snx22, Snx1, Herc1, Rps27l, Tpm1, Mir3109, Foxb1,
Gtf2a2, Ccnb2, Rnf111, Sltm, Mindy2, Gm10642, Polr2m, Tcf12, Mns1, Rfx7, 4930509E16Rik, Nedd4, Gm44503, Dnaaf4, Ccpg1, Pierce2, Pigb, Pigbos1, Rab27a, Onecut1, Atosa, Mapk6, 4933433G15Rik, Hmgcll1, Gm26903,
Gclc, Elovl5, Fbxo9, Cilk1, Cgas, Mto1, Gm17324, Senp6, Myo6, Ttk, Tent5a, Ube3d, Dop1a, Ripply2, Mrap2, Nt5e, 9430037G07Rik, Morf4l1, Adamts7, Chst2, Gm37805, U2surp, Gm28424, Paqr9, Pcolce2,
Gm16127, Rnf7, Pxylp1, Slc25a36, Nmnat3, Pik3cb, Mras, Armc8, Dbr1, Nck1, Ppp2r3a, Cep63, Anapc13, Ryk, Topbp1, Cdv3, 5830418P13Rik, Gm47328, Aste1, Nek11, ENSMUSG00000086296, Ppm1m, Twf2, Alas1, Gm33564,
Dusp7, Abhd14b, Abhd14a, Gpr62, Dcaf1, Manf, ENSMUSG00000090207, Gm17041, 6430571L13Rik, Cacna2d2, Tmem115, Tusc2, Ifrd2, Gm16343, Sema3b, Rbm6, 4921523L03Rik, Ip6k1, 4930535L15Rik, Rnf123, Rhoa, Tcta, Gpx1, Usp4, Impdh2,
Ndufaf3, ENSMUSG00000103103, Wdr6, Gm49209, P4htm, Arih2, Nckipsd, Celsr3, ENSMUSG00000025646, Cspg5, Scap, Prss45, Als2cl, Tmie, Mlh1, Epm2aip1, Clasp2, Crtap, Trim71, Dync1li1, Cmtm6, Cmtm7, Cmtm8, ENSMUSG00000098127, Golga4,
Ctdspl, Gm2415, Dlec1, Oxsr1, Acaa1a, Xylb, Exog, 4930516B21Rik, Wdr48, Gm2449, Rpsa, Gm24044, Mobp, Rpl14, 5830454E08Rik, Vipr1, Lyzl4, Higd1a, ENSMUSG00000111079, Snrk, Zfp105, 1110059G10Rik, Kif15, Tmem42, Gm9856,
Gm49323, Cdcp1, Gm26618, Flicr, Ppp1r3f, Ccdc22, Gm36995, Plp2, Wdr45, Gm45208, Hdac6, Wdr13, Rbm3, Rbm3os, Porcn, Bcor, Ndufb11, Rbm10, Syn1, Akap17b, Slc25a5, Steep1, Ube2a, Nkrf, Septin6,
Ndufa1, Rnf113a1, Stag2, Gm37564, Apln, Elf4, Aifm1, Rab33a, ENSMUSG00000087365, Mmgt1, Rbmx, Fgf13, Atp11c, Fmr1, ENSMUSG00000098736, Gpr50, Zfp185, Zfp275, Pnck, Slc6a8, Bcap31, Abcd1, Irak1, Mir718, Mir5132,
Mecp2, Flna, Emd, Rpl10, Lage3, ENSMUSG00000015290, Slc10a3, Ikbkg, G6pdx, Dkc1, ENSMUSG00000082244, Mtcp1, Brcc3, Cmc4, Dmd, Tab3, Pola1, Zfx, Fam90a1b, Apoo, Ophn1, ENSMUSG00000073051, Pja1, Eda, Snx12,
Gjb1, Ogt, Nhsl2, ENSMUSG00000084142, Phka1, Tsix, Ftx, ENSMUSG00000099126, Zdhhc15, Atrx, Magt1, Atp7a, Fndc3c1, Dach2, Trmt2b, Rpl36a, Gla, Hnrnph2, Armcx4, B230119M05Rik, Armcx1, Bhlhb9, Bex3, Morc4, Dnaaf6,
Nup62cl, Irs4, ENSMUSG00000086426, Acsl4, Tmem164, Maged2, Tsr2, Fam120c, A230072E10Rik, Huwe1, Usp51, Ubqln2, Sat1, ENSMUSG00000081222, Map7d2, Pdha1, Zrsr2, Piga, Ofd1, Trappc2, Frmpd4
